STAT2 (signal transducer and activator of transcription 2)
Homo sapiens, ChEA3, ReMap ChIP-seq library

Content: genes near the strongest ChIP-seq peaks of the factor, merged over experiments

Putative targets (1451):
IFITM3, CMPK2, RSAD2, IRF1, HSPA1L, HSPA1A, LSM2, IFITM1, ZC3HAV1, HSPA1B, IFIT3, LY6E-DT, LY6E, IFIT1, MIR548H2, MAD2L1BP, GTPBP2, STAT1, SNHG32, MX1, IFITM2, VARS1, IFIT1B, SNORD48, PSMB8-AS1,
PSMB9, PSMB8, TAP2, PRM1, SNORD52, OAS3, ISG15, TAP1, HES4, LAP3, PARP14, LIPA, IFIT5, PML, STOML1, MRPL40, PRM2, LY6S-AS1, LINC02068, PRM3, RNF213, TEX19, AGRN, GMPR, APOL2,
DENND4A, TNP2, APOL1, SLC2A1-DT, SLC2A1, TRIM22, HEMGN, CCDC26, SECTM1, RNU6-194P, RBM43, MIR1207, IFITM5, NMI, B2M, PATL2, TXNIP, RSPH9, CARINH, RNA5SP449, RN7SL862P, IFIT2, STAT2, IFT56, B4GALNT4,
SOCS1, TRIM69, PLSCR1, RNU7-40P, COPZ1, NFE2, TXNDC2, ZMYND8, ZNF451, APOF, CLCN6, MKNK1-AS1, MTHFR, RNU6-560P, RPS12, SLFN14, SP140L, PPP1R15A, NRIR, SNORD101, SPACA3, SAT1, MIR4736, STON2, LINC02543,
PLEKHA4, AMN1, SNORD100, OAS1, RICTOR, RN7SL473P, SNX20, SNORA33, RIPK1, RNU6-950P, HIRA, RHOT1, PTP4A2, IL23A, POLR3GL, SUPT4H1, ANKRD34A, RMI2, PAN2, ABCB8, RN7SL600P, RIPOR3, HMBS, C22orf39, HLA-E,
SMG7, TRIM34, SMG7-AS1, SNHG30, ATG9B, TGM2, SLFN12L, MIR142, MIR3922, CLIC4, PTK2B, TNFRSF1A, RN7SL391P, OASL, TRIM35, ANXA2R, TMSB4X, CCR10, CNTNAP1, SERTAD3, ACOT9, RNU6-1093P, PLEKHH3, TSPOAP1, SLC18B1,
H2AX, MIR4257, ZBTB35, KNCN, BHLHE40-AS1, CDK17, SCYL3, ADAMTSL4-AS1, TDRD7, IFIH1, ZFAS1, TRIM14, DTX3L, TMEM140, CHMP5, BHLHE40, PARP9, SCAMP1-AS1, DTL, INTS7, TOR1AIP1, ZNFX1, SHFL, GCA, SNX3,
IRF9, NSUN6, BAG1, SCAMP1, AZI2, ZCWPW2, BLZF1, LNPEP, NME7, ARL5B, FAM20B, CA1, SNORD12C, SNORD7, ADAMTSL4, LIX1L, NADK, MIR4738, USP18, UTS2R, UNK, RIGI, KLF10, TOMM7, VPS11,
KCTD14, RNY3P11, ANKRD33B-AS1, SP100, IFT74-AS1, UBE2L6, HERC6, SCLT1, H3-3B, SNORD12B, RN7SKP241, C4orf33, CASS4, SNORD12, BAHCC1, LINC01629, RNA5SP383, PGGHG, NPRL3, SAMD9, EPB41, PERM1, CNP, CPED1, RBCK1,
RNF144A, OAS2, ISG20, RNU6-633P, DHH, GUCA1B, TRMO, BCKDK, SAMD9L, ACHE, NENF, NDEL1, TSPOAP1-AS1, CCDC9, TOR1AIP2, NOD2, MIR4740, ACP5, ST3GAL2, PALLD, AP2B1, RPS9, IL15RA, RNA5SP146, CA3,
ZNF627, MCL1, ELOF1, MIR4645, LIMA1, RN7SL549P, ADAMTS3, STING1, SSBP3, DRAP1, PEX12, C11orf68, HAPSTR1, CR1L, MIR223, CFLAR, ZFPM2, HYOU1, GRASLND, HLA-DOB, RNU6-1138P, KAT8, PNRC2, RN7SL346P, PLAA,
RN7SL494P, SERTAD1, DLGAP1-AS2, RN7SL356P, RNU6-510P, FHL3, DMBX1, IFT74, SF3A3, POLD1, LINC02569, APOL4, C2CD2L, P2RX2, MAN1A1, FADS1, GALM, RNY4P34, ZC3HAV1L, CYBC1, LRP12, WSCD2, C5AR2, OTUD5, ANXA9,
RNA5SP212, TOMM22, CERS2, ASIC4, SERPINB1, UNC45A, MLXIP, CSRNP1, MIR6780A, LINC02308, CCNL1, ITPK1, LINC00364, N4BP1, RNU6-722P, NPPA-AS1, PIM2, TRIM6-TRIM34, MOV10, CASP8, CDCP1, LINC02038, NAPSA, REC8, CD7,
TMEM273, LRCOL1, MIR5092, SEMA4B, UFSP1, MIIP, TRIM6, UTP11, USF1, CCND3, RHOH, TAF8, NOSTRIN, RNU6-1114P, ATP6V0E2, CERS6-AS1, CARD19, VWA7, RSRP1, RNU6-400P, TOR1B, MIR148B, MIR185, SLAMF6, ITFG1,
TSTD1, TMEM50A, BLVRB, SLC6A9, ZNF33B, SPTBN4, MIR6132, PARP15, NARF, LINC00656, SLC25A37, SNORD3J, XIRP1, ASIC3, TOR1A, HJV, PSME2, GMPPA, HNRNPA1, VKORC1, HDC, SACM1L, CBX5, LIMD1-AS1, NEURL3,
PDLIM1, ZBTB7B, ANKK1, HDDC3, MIR1293, NUB1, ZMIZ1-AS1, ZMIZ1, RNF31, SRSF10, LINC01907, LRFN1, TULP2, H4C8, RNA5SP478, RNU6-23P, TEKTIP1, RNA5SP240, CSTF1, AURKA, PHKB, SNORA56, RNU6-169P, HBD, SLC37A4,
JOSD1, HBZ, VAMP8, GGCX, RNU6-141P, RN7SL128P, E2F3-IT1, ANKRD45, RBM8A, TSEN34, RNF222, MBOAT7, PIM1, MAPKAPK2, ECE1, DPAGT1, LIX1L-AS1, C1orf167, ANGPTL6, RBBP5, IER2, STX10, DLGAP1-AS1, TRANK1, TRIM21,
DDX60, COX7C, BATF2, TRIM25, APOL6, HELZ2, PNPT1, VTA1, RNF215, NOL10, CMTR1, XPC, EPSTI1, NLRC5, DHX58, IFI35, MVB12A, DBF4B, RTP4, CENPQ, APOBEC3C, CUTA, BISPR, TRIM56, EIF2AK2,
CWF19L1, PROS1, MAK, APOD, SMARCA5, NUCB1, IFI6, MAGOHB, ZNF263, BST2, DCLRE1C, CD68, MIR1205, MYD88, LGALS3BP, EXOSC9, CASC3, GNG5, MMUT, CFH, LINC00921, LENEP, UBFD1, DHX15, HNRNPU,
ORC2, ETV6, IRF2, EARS2, ICAM1, ALKBH5, ARRDC4, MDC1, LINC01004, HNRNPD, NAPA, PHF11, PRKCE, SDE2, IRF7, GPR146, RN7SL832P, NUP62, PSMA3, NIFK-AS1, MPP1, POLR1B, POU3F2, SMARCC2, CLASP1,
LSM3, BRCA2, TENT5A, EZH2, SLFN12, NFX1, TPT1, TPT1-AS1, CD33, CSF1, TMPO-AS1, TMPO, XAF1, ZAR1L, IL4I1, C6orf62, GTPBP1, MLKL, DNAJA1, APTX, RNU6-564P, CLLU1, FOXP1, NEAT1, NDUFV1-DT,
PARP12, DCP1A, COASY, WBP4, TUBG2, ENY2, ADPRS, NDUFV1, FBXO36, RUSC1-AS1, NUDCD1, WDR25, DCAF10, PLCG2, ELF1, HBM, AKT2, SAMHD1, SMARCA5-AS1, LINC01708, DNAJC9-AS1, NOCT, EHBP1L1, STX16-NPEPL1, ZNF276,
STARD5, MIR6855, ALDOA, SNORA1B, WARS1, MIR17HG, ACAA1, CTBS, KMT2E, STX16, LILRB3, RN7SL414P, ATF5, MIR17, DGKE, TMC3-AS1, SLFN5, LINC02288, KMT2E-AS1, MIR4529, BAK1, MIR18A, SCARNA21B, EXOSC3, WBP2,
SNORA67, DDX3X, PPP2R2A, MIR7703, ATP13A1, FAM111A-DT, RN7SL126P, SP110, MIR19A, RBBP6, TRIM67, SNORA50C, RNU6-299P, SYNGAP1, VPS9D1, TRIP12, PGAM1, MIR641, KLHL6, MIR20A, NKAIN1, RRP12, FAM111A, RN7SL230P, RNF139-DT,
MIR19B1, SLC1A5, BAZ1A, SNORD104, CYP4A22-AS1, INTS9, LINC00853, IGF2BP3, MIR92A1, ABCD1, SNHG25, IFNL1, MRAP2, RNF139, THUMPD2, NAMPT, RN7SL174P, HMBOX1, INAFM1, CLN8, SIGLEC6, GALK1, BCAP31, RUSC1, WDR18,
TAGAP, F11R, USP25, TMCC2, FAM89B, PRKD2, TUBB, KANK3, IL1R1, MACC1, CHST12, CXorf38, DNAJC9, AEN, SNORD10, H4C2, H4C1, RNU6-761P, UBC, BTG2-DT, BTG2, MIR4751, RN7SL237P, RNU6-497P, RNU6-511P,
LINC01270, KIAA1586, ZNF487, MAN2A2, MAP3K8, PEX11B, RNU6-817P, GSDMB, USP20, GSDMD, PRKAB1, HMOX1, MIR4494, HEXD-IT1, MIR4276, RNU6-949P, FBXO31, BGLT3, ZNF280D, SNORA31, TMEM120A, CNN1, GRINA, SLC25A42, RNU7-45P,
SSBP2, MTFP1, USP6NL, ARID1A, C9orf78, RNU7-107P, RNU4-25P, MPDU1, STC2, H3C1, ATP6V0E2-AS1, RN7SL262P, FBXO6, MUC4, TANGO2, TBC1D31, NFIL3, AGTRAP, MAT2A, INSRR, LGALS8-AS1, EHF, EDARADD, ANXA11, LINC00857,
ARVCF, ZNRD2, ZNRD2-DT, DYNC1H1, ARID5A, MYEOV, RPS25, AXL, RNU6-221P, PDE6A, VRK1, KMT5A, MIR8085, SLC35A2, EMC9, MIR3202-1, DERL1, DRC7, TMEM201, BBC3, LMBR1L, MAP1LC3B, RNU6-428P, MIR5188, PPAN-P2RY11,
MLX, ABHD17A, KLF16, RNU1-151P, ST8SIA6, PPAN, LINC01033, SNORA48, NYX, TOMM5, TRAPPC4, SLC8A1-AS1, ADAR, LINC02542, KLHL6-AS1, MEIG1, TRAFD1, ITPRIPL2, REXO1, ZHX1-C8orf76, RNA5SP201, ATP6V1B2, TSGA10IP, MIR320E, FLAD1,
HBB, PRSS53, SELPLG, RN7SL569P, TNFSF10, LINC02036, SIDT2, ASB7, ZNF775, HBG1, TEKT2, NPPA, ATOSB, RNU6-563P, CXXC5, IFI27, PKM, LINC01914, C12orf76, ACKR5, HMGA1, ATP1A1-AS1, ATP6AP1L, EMILIN2, LSR,
C17orf67, MIR6729, ARL13B, C6orf89, DYNC2I1, INTS8, LINS1, ATIC, RNU6-628P, CRKL, COQ5, ECSCR, LINC02868, HCG27, BCL3, DSTYK, PPIL1, DHX34, CAB39, ZHX1, MRPS16, RHEBL1, MYL12A, RELN, H1-1,
ZNF101, LTBR, RNU6-187P, ETHE1, EIF4A1, RPS23, RALGDS, SNORD105, GYPC, ZNF564, APOBEC3D, RNU6-9, FOSL1, MED16, CIMAP1B, LINC02416, RNF10, PXK, MIR550A1, MEFV, VPS9D1-AS1, ERI1, THRSP, HNRNPF, STOML2,
TMEM94, GTF2I, SCAMP4, ITGA10, H3C2, MRPS10, MIR21, RALB, ADAT3, MYL12B, LINC01094, MIR664B, LINC01825, OGFOD3, PHF1, NQO2, MIR6835, TRIM47, SNORA36A, LINC01011, PACC1, E2F3, LINC02037, RNU6-919P, RNU6-340P,
MEG3, TREX1, XYLT2, RNU6-1180P, MIR4269, RHOBTB3, CXXC5-AS1, PI4KA, C1orf116, IVNS1ABP, KLHDC7B, R3HDM4, KISS1R, ARID3A, HEXD, AVEN, RPL27, NEDD4L, RN7SKP175, COMMD7, ZNF575, KAT2A, WT1, WT1-AS, MIR4505,
SNAP29, HSPB9, CRYGA, ADPRH, MINDY1, SCARNA14, LCLAT1, PRUNE1, TMEM185B, H2AC4, GTF3A, RNU6-422P, ZC3H3, MIR4258, ARL8B, SCN9A, ZNF862, LINC01679, CYREN, TICAM1, NIHCOLE, NOS3, MGAT3, PLAT, RNU1-140P,
LINC02574, KRT19, KRT15, MIR6510, LINC02422, HSH2D, LINC00877, RNU6-775P, TYMP, PDZK1IP1, PLEC, DNMT3B, PFKFB2, IFI16, AGPAT3, RNU6-304P, VAMP5, MGAT3-AS1, NCR2, SNORD105B, RNU4-73P, IZUMO2, RNU6ATAC4P, STX4, CAVIN2,
FOXP1-IT1, CDHR5, PHF19, NARF-AS1, MRPS17, MB, NIPSNAP2, PRX, GALP, DRC1, RN7SL819P, PPP4C, KAZALD1, SOX15, TZMP1, MIR6746, LINC02255, DCHS2, ADGRF3, CLLU1-AS1, IL38, SPDEF, ZNRF2, CKS1B, LGALS8,
WASL, ENO1, RHOC, ORMDL3, CNPY2, MIR6737, CRTC2, DENND4B, MIR4655, ZNF22-AS1, ZNF22, DEPP1, SHC1, DGCR8, RNU6-152P, CREB3L4, CREG1, SRRT, TTC7B, MORC3, ENO1-AS1, ZNF609, VPS13D, MCRIP1, FBXO10,
RPS2, SNORA64, SNORA10, RPL3L, MSRB1, NDUFB10, ZSCAN5B, LINC01585, SCT, SNHG9, ETFBKMT, PRKCB, SKIC3, MIR612, ALKBH3, MIR3155A, ARSK, LINC02912, CCNT1, RN7SL744P, SNORA78, LACTB, SNORA59A, KMT2B, SNORA11B,
SLC39A1, NIPAL2, TAF11, RNY3P15, ANKS1A, STX1B, SMTNL1, LINC02453, SACK1A, LINC00607, SCNN1A, SMIM29, FBXO2, CFAP276, SCARNA2, ELAPOR1, MAP1LC3B2, PRF1, TLCD3B, NARF-IT1, HMG20B, MIR4706, MIR6506, CITED4, DDX47,
TOPORS, P2RY11, PSME1, RNY1P1, MALAT1, APOBEC3B-AS1, FOSL2, RNU6-481P, OR4D9, HSD17B1, HECTD3, EIF2B3, UROD, PPP1R27, MIR1908, CCDC68, CMBL, RNU6-491P, SLC4A2, ZNF654, RNU6-1064P, PARD6B, RNU7-186P, IRF2BPL, APOL3,
RNF151, MFSD12, TMEM187, CRYZL1, MIR3190, CCDC194, ARHGAP21, MIR6822, IGFLR1, TMEM62, C5AR1, UQCR10, FAM187B, MAD2L2, DRAXIN, SNORD38C, UBR1, VRK3, FBXO44, ZNF473, PSMC3IP, PRSS8, RNU6-450P, SMCHD1, MAGIX,
HCFC1, PIGO, ZMAT5, GJE1, SYNPO, AFDN, SCO2, RNA5SP424, UNC13D, LGALS9, RN7SL15P, RN7SKP78, RNU6-230P, AFDN-DT, CLCN3, NEK1, MITF, TCF4-AS2, FDPS, NCOA3, LINC00336, MDC1-AS1, KCND1, TFRC, SMAD3,
BMPR1A, MATCAP2, MYH14, ITSN1, KRT13, RNU6-945P, SLFN13, NINJ1, METTL1, CYP27B1, CDK4, MARCHF9, EEF1AKMT3, TSFM, PKP3, AFF1, ANLN, FGF2, ARL15, SLC9A2, KLRF2, TNS4, TTC39B, LINC01412, NOLC1,
RNU6-1249P, VCL, RNU6-487P, SLC6A19, HS1BP3-IT1, ZSCAN5C, UCP3, UCP2, NELFE, MIR1236, C2-AS1, CFB, SKIC2, CDK5, BBS12, POLH-AS1, LTBP3, RNU7-193P, PRTFDC1, ICAM4, LINC02901, NACC1, SCARF1, SLC43A2, MIR320B1,
EI24, INPP5D, RILP, ZNF474, LINC02539, ELF4, TRMT1, SENP3-EIF4A1, GPX4, PSENEN, KCNK7, LINC01353, EPHB6, USF2, LAMP2, HCFC1-AS1, IPO4, CYTL1, C12orf43, RNU6-964P, NPPB, RNA5SP84, ZCCHC2, RNU6-880P, DKC1,
SP6, U2AF1L4, FUT4, PIWIL4, REPIN1, MIR3618, MIR591, TAS2R60, CIB3, SP140, NLRP6, MIR7-2, DNAJC16, SUSD2, MIR1306, GMFG, LRRN2, SAMD4B, ARL2, S1PR4, TRIM65, ARL2-SNX15, RN7SL418P, HAMP, CASP9,
DECR1, ERN1, CLDN4, RN7SL149P, MFN2, RNU7-37P, LINC01290, LINC01993, SPATA2L, CHD9, MIR8074, SH2D1B, PTPRC, NUP205, ETS2, CCDC85B, SENP3, C2orf80, CHST11, BECN2, EPHA1, MED28, RNA5SP75, GCGR, LINC01711,
MSL1, GSEC, RN7SL649P, ZBTB39, ST3GAL4, EXOSC1, SLC16A1-AS1, ANTXR2, MFN1, ZDHHC16, LINC02104, LINC00837, RNA5SP425, VWDE, GMIP, MIR6875, VAT1, H2BC10, RND2, PLEKHG6, PLA1A, SMIM9, GREB1, TBL3, VAPA,
MIR4692, SLC16A1, RN7SL868P, SLAMF1, LINC00870, RNU6-927P, GRK2, CCDC43, DHRS13, FLOT2, KLHL20, ITGB3, EPHA1-AS1, PFKFB3, ECSIT, ICAM5, BLOC1S2, GIPC3, MED8, ELOVL1, SZT2, ANKRD33B, GLMN, RPAP2, ANXA1,
GNA15, RBMX, SNORD61, NBN, MRPL4, H2BC3, FIBP, WSPAR, MIR8056, TRIP6, CLVS1, NDUFA7, TBX1, IL6, SLC18A1, HTD2, RPP14, P4HA2, CEBPE, RPS28, LIN37, TMOD2, H3C8, LINC01641, LYSMD2,
IFI27L2, ANKRD35, STARD10, ARAP1, ATG16L2, CD80, ILRUN, RN7SL200P, PLAAT2, PLAAT4, LDB1, PPRC1, GP1BB, RNU2-52P, TOP1, RIMBP3C, RNU6-726P, C3orf18, SERPINB9P1, MIR4286, SERPING1, IGSF3, MIR5004, IL36RN, PRAL,
FITM1, TYMSOS, TYMS, COL6A5, FBXO39, FCSK, NABP1, STAT5A, DDT, GSTT2, CABIN1, CFAP126, ARHGAP22-IT1, SLC26A2, MAPKAPK3, SLC22A4, POLR2E, CHMP3, APOBEC3B, CISH, H3C3, RPL26, LINC00322, RNU7-18P, EGLN3-AS1,
BRF2, LINC02048, MIR4289, ANP32B, MAX, MIR6771, RNVU1-32, SLC4A1, MIR339, CBFA2T3, SCARB2, FAM47E, FAM47E-STBD1, ATP8A2, RN7SL16P, TNFSF13, FBXO36-IT1, PPP6R1, MIR6803, MIR6802, MIR6804, TMEM86B, JTB, SDSL, RNU6-424P,
MIR6879, MBNL1, TMEM198, AJUBA, RNU6-1156P, NAA25, MIR4427, DRD4, SRI, RNU6-921P, CHPF, ADA2, SGSH, TYW2, MRPL38, MIR6734, MIR6881, C14orf93, PKLR, RNU6-1144P, SIGLECL1, HEMK1, UBE2L3, RNU7-143P, RNF181,
STRN4, FKRP, ADGRG3, CYP11A1, KMT2D, STH, MIR6819, RNU6-308P, SPMIP11, SPATA9, OR52B6, LINC00189, LINC01485, MROH6, GSTP1, SEMA4A, MIR3688-1, MYL6, MIR1179, SCG3, RNU6-1231P, ASCL3, C11orf16, MYMK, MIR4732,
ANGPTL4, MICAL2, RNU7-21P, MIR144, MIR3614, HINFP, LRRC25, GDF15, MIR3189, SSBP4, TMEM167B, CCNA2, FAM32A, RHOBTB1, BACH1, MIR451A, C6orf47, BAG6, PRRC2A, SNORA38, MIR6832, APOM, C6orf47-AS1, CSNK2B, KCNH2,
MIR4744
